Organism: Homo sapiens
Source: DSigDB
Evidence: PubChem bioassay activity

Targets (2):
- CYP3A4 (cytochrome P450 family 3 subfamily A member 4): Potency 6.3096 uM
- TDP1 (tyrosyl-DNA phosphodiesterase 1): Potency 0.0517 uM; Potency 0.1032 uM

Compound: Cube root extract
